rRNA (adenine-N1-)-methyltransferase activity
Candida parapsilosis CDC317, Gene Ontology annotations

Catalysis of the reaction: S-adenosyl-L-methionine + adenine(645) in 25S rRNA = S-adenosyl-L-homocysteine + N(1)-methyladenine(645) in 25S rRNA.

Identifier: GO:0106142
Parent terms: is a rRNA (adenine) methyltransferase activity
Aspect: molecular function
Evidence codes: IEA electronic annotation

Genes annotated directly (1):
- RRP8 (25S rRNA (adenine645-N1)-methyltransferase): enables, IEA
